# Respiratory syncytial virus (RSV) infection in conditions classified elsewhere and of unspecified site

Organism: Homo sapiens
Source: DisGeNET, all sources
Class: Disease or Syndrome

Score 0.1 to 0.3 (13):
IFNA1, IFNA13, IFNG, IL1B, IL4, IL6, CXCL8, IL10, IL13, CCL5, THBS1, TLR4, TNF

Score below 0.1, mostly text-mined (454):
CX3CR1, PLAAT4, TLR3, LZTR1, IL2, CAV1, CD14, IL5, IL17A, MAPK1, CCL2, SFTPD, NUCLEOLIN, MYOM2, RIGI, ROBO3, IL33, SFTPA2, ACTB, ICAM1, IFI27, IFNB1, IL9, IRF3, MIP,
SFTPC, VDR, HMGB1, CXCL10, NFE2L2, PSMD9, PTPN11, STAT1, TAC1, TGFB1, VEGFA, ZNRD2, IVNS1ABP, DCTN6, TMED7, TLR7, TICAM2, SFTPA1, TMED7-TICAM2, H3P23, ALB, CFTR, COX8A, CRK, CRP,
MAPK14, EGFR, NR3C1, IL4R, IL18, LSAMP, MMP9, MUC5AC, MYD88, NGF, NOS2, OCA2, PPARG, PTGS2, STAT2, AIMP2, TP63, GRAP2, AHSA1, RNF19A, POLDIP2, LAMP3, ISYNA1, CPVL, GOLPH3,
IFIH1, TSLP, NLRP3, VHLL, ADRB2, C5AR1, CAMP, CASP1, CEL, CHI3L1, CCR1, DHFR, EPHA3, EPHB2, FCGR3A, FCGR3B, GABPA, GZMB, IGHG3, IL1A, IL3, IL10RB, IL15, IRF1, ITGAM,
LAIR1, RPSA, MPO, MUC1, PRKAA1, PRKAA2, PRKAB1, PRKCA, PRKCB, PSMD7, PTGDS, PTPRC, RELA, ROS1, CCL3, CCL11, SOD1, STAT6, SYT1, TERT, TP53, VIP, XPO1, SOCS3, ARHGEF2,
RABEPK, LANCL1, TNFSF13B, EBNA1BP2, SLC27A5, CD160, BRD4, ARIH1, B3GAT1, HPGDS, ERVW-1, IL22, FOXP3, IL23A, IL17D, TLR9, DLL4, MYDGF, MAVS, ERVK-6, GORASP1, WNK1, PARP9, PRRT2, TRIM69,
TICAM1, IFNLR1, IL27, COPD, IFNL1, ARMH1, ARLN, ERVK-20, H3P28, ABCA1, ABCA3, ACAN, AGER, AHR, SLC25A4, SLC25A6, ANXA2, ANXA5, APC, FAS, ARG1, ATP1A1, B2M, BCL2, BCL6,
BRCA1, BST2, C1QBP, CA12, CALCA, CASP3, CASP8, CAT, CCK, CD1D, CD8A, CD19, CD38, CD40, CD40LG, CD63, CD69, CDK9, CISH, CLC, CLCA1, CCR5, CNR1, CNR2, KLF6,
CLDN4, CRHR1, CRHR2, CRYZ, CSF2, CSF3, CSNK2A2, CCN2, CTH, CYP7A1, CYP27B1, ACE, DEFB1, NQO1, DNASE1, SLC26A3, ATN1, DUSP1, E2F1, E2F3, EEF1A1, EGF, ELAVL2, ELK3, EPHB1,
ESR2, F2R, FASN, FBN2, FOXJ1, FN1, FOS, MTOR, GAPDH, GAS6, GC, CXCL1, CXCL2, SERPIND1, HLA-A, HLA-C, HLA-DPB1, HMOX1, HPX, HRC, HRG, HSPA5, IFIT1, IFNAR1, IGFALS,
IGHG1, IGHG2, CXCR2, IL11, IDO1, ING2, IRF7, ITGAE, ITGAX, JUN, KCNA1, KLRB1, KLRC2, KNG1, KRT8, KRT17, KRT18, LCN2, LEP, LIF, LTA, MBL2, MBP, MICB, MMP2,
MMP10, MMP16, MMP19, MT-CO2, NCAM1, NFKB1, NFKBIA, NHS, NOS1, NOTCH1, NT5E, OPA1, P4HB, SERPINE1, PCNA, PDCD1, POLA1, PECAM1, SERPINA1, PLG, PML, PRF1, MAPK8, EIF2AK2, PSMB8,
PSMB9, PTGDR, PVT1, MOK, RNASE2, RNASE3, RNF4, RPE65, S100A9, SAA1, SAA2, SARS1, TSPAN31, CCL1, CCL17, CCL20, CCL22, CXCL5, CX3CL1, SELE, SFTPB, SLC6A2, SMARCA1, SMARCA2, SMARCA4,
SMN1, SMN2, SIGLEC1, SOAT1, SPN, SPP2, SPP1, STAT3, STAT5A, STAT5B, AURKA, TAP1, HNF1A, TLR1, TNFRSF1A, TRC-GCA24-1, TNFSF4, TXN, SUMO1, SCGB1A1, UVRAG, VCAM1, XK, ZFP36, TRIM25,
ULK1, OASL, SOCS1, BECN1, MARCO, TNFSF13, RAB11A, BANF1, ARHGEF7, CCNA1, IL33R, MAPKAPK2, MAPK8IP1, ISG15, IKBKE, IPO13, PPIP5K1, TRANK1, DNAJB6, NDRG1, RBM14, POSTN, DLL3, NES, LILRB1,
CKAP4, IMMT, RIPK3, RAPGEF4, WDHD1, PTGDR2, NLRP1, KLRK1, ATF6, STK38L, SARM1, TDRD7, PADI4, EHF, GPKOW, SGSM3, REM1, CLEC2D, PADI1, IL19, IL20, ASCC1, TLR8, TRIM33, NANS,
SMOX, FEV, SARS2, MARCHF1, CHDH, MEG3, SEMA6A, IL21, ACE2, IGAN1, NOD2, DNAI2, PDIA2, SMYD3, DHX58, WDR26, ADAM33, NLRC5, SLC25A33, TRIM63, HSH2D, RSAD2, BATF2, MORN4, SGPP2,
SLCO6A1, RBFOX3, APCDD1, DCP1B, MLKL, IFNL2, CAVIN1, GSTK1, MIRLET7C, MIR140, MIR17, MIR203A, MIR221, MIR29A, MIR96, MIR345, SCFV, MUC5B, KRT8P3, MIR744, MUC8, MICA, KLRC4-KLRK1, ERVK-9, ERVK-11,
LINC02210-CRHR1, ERVK-19, MTCO2P12, H3P40

UMLS: C0375023
